Organism: Rattus norvegicus
Source: miEAA, GO Annotations indirect mature

microRNAs (13):
- rno-miR-19b-3p
- rno-miR-133b-3p
- rno-miR-214-3p
- rno-miR-494-3p
- rno-miR-99a-5p
- rno-miR-30c-5p
- rno-miR-322-5p
- rno-miR-200a-3p
- rno-miR-331-3p
- rno-miR-9a-5p
- rno-miR-133a-3p
- rno-miR-26b-5p
- rno-miR-320-3p

microRNA set: fibroblast growth factor receptor signaling pathway (GO:0008543)
